Organism: Drosophila melanogaster
Source: TFLink, small- and large-scale evidence

Targets (3):
Dr, Ubx, vnd

Transcription factor: shn (schnurri)
